maintenance of kidney identity
Xenopus tropicalis, Gene Ontology annotations

The process in which the identity of a kidney is maintained. Identity is considered to be the aggregate of characteristics by which a structure is recognized.

Identifier: GO:0072005
Parent terms: is a maintenance of animal organ identity; part of kidney rudiment formation
Aspect: biological process
Evidence codes: ISS sequence or structural similarity

Genes annotated directly (1):
- irx1 (iroquois homeobox 1): acts upstream of or within, ISS
